BIOCARTA_PLCE_PATHWAY
Mus musculus, MSigDB 2026.2.Mm, BioCarta pathways

Phospholipase C-epsilon pathway. Proposed model for b2-AR- and prostanoid-receptor-mediated PLC and calcium signalling. Receptors coupling to Gs stimulate AC, resulting in elevated cAMP levels and activation of Epac1. Epac1 then catalyses GTP-loading on Rap2B, which leads to PLC-e activation. The proposed pathway may involve additional signalling components to attain PLC stimulation. The action of cAMP seems to be independent of PKA; Instead, the cAMP-activated Rap-GEF Epac seems to serve as a cAMP effector, inducing GTP loading and, hence, activation of Rap2B, which then leads to specific activation of PLC-e, which has been shown to interact with Rap GTPases. It is an attractive hypothesis, therefore, that the Rap-dependent PLC and calcium signalling pathway reported here is not restricted to Gs-and AC-coupled receptors, such as the b2-AR and the prostanoid receptor, but could be used by other receptors as well.

Members (11):
- Prkar2a (protein kinase, cAMP dependent regulatory, type II alpha)
- Prkacb (protein kinase, cAMP dependent, catalytic, beta)
- Ptger1 (prostaglandin E receptor 1 (subtype EP1))
- Prkar2b (protein kinase, cAMP dependent regulatory, type II beta)
- Rapgef3 (Rap guanine nucleotide exchange factor (GEF) 3)
- Adrb2 (adrenergic receptor, beta 2)
- Adcy1 (adenylate cyclase 1)
- Prkar1b (protein kinase, cAMP dependent regulatory, type I beta)
- Prkar1a (protein kinase, cAMP dependent regulatory, type I, alpha)
- Rap2b (RAP2B, member of RAS oncogene family)
- Plce1 (phospholipase C, epsilon 1)
